Organism: Homo sapiens
Source: Enrichr library TRANSFAC and JASPAR PWMs
Set type: genes with a predicted binding motif of a transcription factor near the promoter
Resource: http://jaspar.genereg.net/html/DOWNLOAD/

Genes (46):
CCNO, PFKFB4, HPS5, ITGA2B, SEMA5A, PRTN3, ENOPH1, NCOA6, SREBF2, HNRNPDL, ALOX12, RAN, PDCD1, AOPEP, FAM171A1, USP14, FES, CEP162, TLL2, MSLN, DHCR7, SS18L1, ITPRIPL1, SLC25A34, EPC1,
DDX42, CLDN11, PI4KA, VPS36, SLC16A3, EHD1, CSRP1, TOB2, GSG1L, MSRB1, ARHGEF3, LPIN2, LGALS3BP, CEP89, IFITM5, DHRS3, C10orf105, UQCR11, SLC7A2, CCDC47, ODC1

Gene set: MXI1 (human)
